Gene set: PMC9582692-CAM4-11-3886-s004.doc-0-Down-regulation N 1805 6
Species: Homo sapiens
Database: Enrichr library Rummagene signatures
Study: PMC9582692
Set type: gene sets mined from supplementary tables of open-access papers
Resource: https://rummagene.com/

Labelled down (181):
PARVA, ESYT1, POLR3GL, MLLT6, MICA, TUBB6, CXCL1, PELI2, ZNF395, PTGIS, HBP1, SYNPO2, EGLN1, PECR, ETV1, PCDH9, TNS1, ARHGAP10, RB1, SREK1IP1, PPP3CC, CREG1, SETMAR, ROBO1, F2RL1,
PTGS2, ASAP2, EGFR, JAZF1, SLC25A53, FEZ1, ANK2, FZD5, POFUT4, BAG5, NOTCH1, DPP4, MEF2A, RUBCNL, CALD1, LSS, PNMA8A, FGFR1, ZNF189, AKR1C3, CXCL2, MBTD1, NPC2, ATF3, ID1,
NAA80, PAM, SOBP, GDF7, CXCL3, GPM6B, MAB21L1, SDCBP, NLRP1, LMO3, LIPE, ZNF274, TRAF3, PARP4, VWC2, BCLAF1, GIPC2, ZCCHC24, RPS18, PDK4, SLC6A2, AMPD1, ACSS2, HNRNPDL, SMAD6,
LPAR6, JMJD1C, CCDC68, VWA8, KANK3, PLAT, MRAS, HEY1, CSRP2, RIMKLB, VCL, MAPK1, ALDH3A2, SCARB1, ZMAT3, MLLT10, GTF3C3, RYK, BMAL1, AKR1C2, MAOA, AKIRIN2, PRKG2, ARHGEF7, TOB2,
PDLIM1, OLFML2A, OPTN, ALDH4A1, MTHFD1, NAB1, EPAS1, PODN, ZFR, JUND, SPRY2, ARFGAP3, GRAMD1C, MFN2, GCLM, SLC24A3, SELENOV, NAV2, TUB, LRRN3, WEE1, ATF1, BTBD6, PDE8A, PPP1R3C,
MET, TAS2R14, CRHR2, CYLD, TADA2A, PXN, CLIP2, RASA4B, PPM1A, MITF, PHLDA1, KCNJ14, SERTAD1, AKR1C4, SYNE3, RGS12, GPX2, ANO6, TRPC1, ASXL1, MAST4, SYNGR1, FBN1, MAP3K4, AKAP11,
RPH3A, RBL2, NFKBIZ, MAFK, RASA4, SLMAP, MICB, STEAP3, CLIP4, BDH2, TFCP2L1, KLF4, BCL2L13, DSG2, DEPTOR, SPATA18, ROBO4, OXSR1, MAP7D1, RPH3AL, SSH1, SVIL, TPM1, RFC1, TPM2,
CAMKK2, KSR1, OSTM1, AKR1C1, PPA1, DAPK2
